Disease: GLOBAL DEVELOPMENTAL DELAY WITH OR WITHOUT IMPAIRED INTELLECTUAL DEVELOPMENT
Species: Rattus norvegicus
Database: Rat Genome Database disease ontology annotations
Identifier: DOID:9008363
Synonyms: CUX1-RELATED CONDITION; GDDI
Parent terms: is a Developmental Disabilities
Evidence codes: ISO sequence orthology

Genes annotated directly (2):
- Cux1 (cut-like homeobox 1): ISO from OMIM; ISO from ClinVar PMID:25741868
- Taok1 (TAO kinase 1): ISO from ClinVar PMID:25741868
